# dolichyl glucosyl phosphate biosynthesis

Organism: Saccharomyces cerevisiae
Source: YeastCyc, ConsensusPathDB

Genes (5):
- PGM2 (phosphoglucomutase PGM2)
- YHL012W (UTP--glucose-1-phosphate uridylyltransferase)
- ALG5 (dolichyl-phosphate beta-glucosyltransferase)
- PGM1 (phosphoglucomutase PGM1)
- UGP1 (UTP glucose-1-phosphate uridylyltransferase)
